phosphodiesterase I activity (GO:0004528)
Mus musculus, miEAA, GO Annotations indirect mature

microRNAs (5):
- mmu-miR-223-3p
- mmu-miR-155-5p
- mmu-miR-129-5p
- mmu-miR-5101
- mmu-miR-340-5p
